# Z1.ppaap

Organism: Caenorhabditis elegans
Source: WormBase anatomy annotations

post-embryonic cell of pedigree Z1.ppaap

Genes expressed here (1):
- lin-12 (lin-12/Notch intracellular domain): WBPaper00002277

Identifier: WBbt:0007643
Parent terms: is a post-embryonic cell
